microRNA set: cellular response to acidic pH (GO:0071468)
Species: Homo sapiens
Database: miEAA, GO Annotations indirect mature

microRNAs (172):
hsa-let-7e-5p, hsa-miR-106b-5p, hsa-miR-122-5p, hsa-miR-1228-3p, hsa-miR-1237-5p, hsa-miR-124-3p, hsa-miR-1247-3p, hsa-miR-125b-5p, hsa-miR-1285-3p, hsa-miR-1286, hsa-miR-132-5p, hsa-miR-1321, hsa-miR-1343-5p, hsa-miR-139-3p, hsa-miR-144-3p, hsa-miR-147a, hsa-miR-149-3p, hsa-miR-15a-5p, hsa-miR-15b-5p, hsa-miR-16-5p, hsa-miR-1827, hsa-miR-185-5p, hsa-miR-186-3p, hsa-miR-1908-5p, hsa-miR-1910-3p,
hsa-miR-1913, hsa-miR-192-5p, hsa-miR-195-5p, hsa-miR-196a-3p, hsa-miR-19a-3p, hsa-miR-19b-3p, hsa-miR-215-5p, hsa-miR-216b-3p, hsa-miR-217-5p, hsa-miR-2467-3p, hsa-miR-25-5p, hsa-miR-298, hsa-miR-3133, hsa-miR-3135a, hsa-miR-3150a-3p, hsa-miR-3175, hsa-miR-3178, hsa-miR-3180, hsa-miR-3180-3p, hsa-miR-3180-5p, hsa-miR-3187-5p, hsa-miR-3191-3p, hsa-miR-3196, hsa-miR-32-5p, hsa-miR-324-3p,
hsa-miR-331-3p, hsa-miR-335-5p, hsa-miR-3612, hsa-miR-377-5p, hsa-miR-3911, hsa-miR-3940-3p, hsa-miR-4252, hsa-miR-4257, hsa-miR-4265, hsa-miR-4270, hsa-miR-4271, hsa-miR-4286, hsa-miR-4296, hsa-miR-4322, hsa-miR-433-3p, hsa-miR-4418, hsa-miR-4433b-3p, hsa-miR-4441, hsa-miR-4476, hsa-miR-4485-5p, hsa-miR-4488, hsa-miR-4524a-3p, hsa-miR-4524b-3p, hsa-miR-4533, hsa-miR-455-3p,
hsa-miR-4659a-3p, hsa-miR-4659b-3p, hsa-miR-4695-5p, hsa-miR-4697-5p, hsa-miR-4713-5p, hsa-miR-4716-3p, hsa-miR-4722-5p, hsa-miR-4725-3p, hsa-miR-4728-5p, hsa-miR-4739, hsa-miR-4747-5p, hsa-miR-4756-5p, hsa-miR-4763-5p, hsa-miR-4767, hsa-miR-4778-3p, hsa-miR-4779, hsa-miR-4781-3p, hsa-miR-4793-3p, hsa-miR-495-5p, hsa-miR-508-5p, hsa-miR-509-3-5p, hsa-miR-509-5p, hsa-miR-5189-5p, hsa-miR-5196-5p, hsa-miR-520a-5p,
hsa-miR-525-5p, hsa-miR-542-3p, hsa-miR-567, hsa-miR-5702, hsa-miR-574-5p, hsa-miR-6077, hsa-miR-6079, hsa-miR-6086, hsa-miR-612, hsa-miR-615-5p, hsa-miR-629-3p, hsa-miR-644a, hsa-miR-6499-3p, hsa-miR-650, hsa-miR-6501-3p, hsa-miR-6511a-5p, hsa-miR-6512-3p, hsa-miR-6516-5p, hsa-miR-658, hsa-miR-661, hsa-miR-663a, hsa-miR-665, hsa-miR-6720-5p, hsa-miR-6731-5p, hsa-miR-6754-5p,
hsa-miR-6760-3p, hsa-miR-6763-5p, hsa-miR-6776-3p, hsa-miR-6780b-5p, hsa-miR-6783-5p, hsa-miR-6785-5p, hsa-miR-6787-5p, hsa-miR-6794-5p, hsa-miR-6795-5p, hsa-miR-6800-5p, hsa-miR-6807-3p, hsa-miR-6807-5p, hsa-miR-6815-3p, hsa-miR-6816-5p, hsa-miR-6821-5p, hsa-miR-6825-5p, hsa-miR-6828-5p, hsa-miR-6840-3p, hsa-miR-6847-5p, hsa-miR-6849-3p, hsa-miR-6860, hsa-miR-6867-3p, hsa-miR-6867-5p, hsa-miR-6876-5p, hsa-miR-6877-5p,
hsa-miR-6883-5p, hsa-miR-6885-3p, hsa-miR-6887-3p, hsa-miR-6887-5p, hsa-miR-7-5p, hsa-miR-7106-3p, hsa-miR-7154-3p, hsa-miR-7154-5p, hsa-miR-766-3p, hsa-miR-7703, hsa-miR-7845-5p, hsa-miR-8065, hsa-miR-8085, hsa-miR-8485, hsa-miR-873-5p, hsa-miR-92a-3p, hsa-miR-92b-3p, hsa-miR-92b-5p, hsa-miR-937-5p, hsa-miR-939-3p, hsa-miR-939-5p, hsa-miR-9500
